Organism: Mus musculus
Source: Gene Ontology annotations
Aspect: biological process
Evidence codes: IMP mutant phenotype; ISO sequence orthology; ISS sequence or structural similarity

Genes annotated directly (6):
- Chm (CHM Rab escort protein): involved in, ISS; ISO; ISO PMID:8513495
- Chml (choroideremia-like): involved in, ISS; ISO
- Fnta (farnesyltransferase, CAAX box, alpha): involved in, ISS; ISO
- Pggt1b (protein geranylgeranyltransferase type I, beta subunit): involved in, ISS; ISO
- Rabggta (Rab geranylgeranyl transferase, a subunit): acts upstream of or within, IMP PMID:10737774 | involved in, IMP PMID:10737774; ISO
- Rabggtb (Rab geranylgeranyl transferase, b subunit): involved in, IMP PMID:10737774; ISS; ISO

GO term: protein geranylgeranylation
The covalent attachment of a geranylgeranyl group to a protein.
Identifier: GO:0018344
Synonyms: protein amino acid geranylgeranylation
Parent terms: is a protein prenylation
